MutLalpha complex
Homo sapiens, Gene Ontology annotations

A heterodimer involved in the recognition of base-base and small insertion/deletion mismatches. In human the complex consists of two subunits, MLH1 and PMS2.

Identifier: GO:0032389
Synonyms: MLH1/PMS2 complex; MutL-alpha complex
Parent terms: is a mismatch repair complex; is a nuclear protein-containing complex
Aspect: cellular component
Evidence codes: IBA biological aspect of ancestor; IEA electronic annotation; IPI physical interaction

Genes annotated directly (2):
- MLH1 (mutL homolog 1): part of, IPI PMID:11292842; IBA; IEA
- PMS2 (PMS1 homolog 2, mismatch repair system component): part of, IPI PMID:11292842; IBA; IEA
